NCOA6 (Homo sapiens): relations recorded in curated interaction databases

NCOA6 interacts with ABCC9 (HPRD) [PMID 12189208]; ACTB (IntAct/DIP) [PMID 19047629, 19433796]; AGO2 (BioGRID) [PMID 35831314]; AR (IntAct/BioGRID) [PMID 14645241, 33640491]; ASCC1 (BioGRID) [PMID 10567404]; ASCL2 (BioGRID) [PMID 12482968]; ASF1A (BioGRID) [PMID 34079125]; ASH2L (IntAct/DIP/BioGRID/HPRD) [PMID 12482968, 17178841, 17500065, 17925232, 19047629, 19433796 and 5 more]; ATF1 (BioGRID) [PMID 25192599]; ATF2 (BioGRID/HPRD) [PMID 14734562]; BAG2 (BioGRID) [PMID 33961781]; BOD1L1 (BioGRID) [PMID 24981860]; CD40 (BioGRID) [PMID 10847592]; CEBPA (BIND/BioGRID/HPRD) [PMID 11302752]; CREBBP (IntAct/BioGRID/HPRD) [PMID 10567404, 10866662, 11158331, 12189208, 12482968]; CXXC1 (BioGRID) [PMID 24981860]; DARS2 (BioGRID) [PMID 35831314]; DICER1 (IntAct) [PMID 23622242]; DPY30 (IntAct/DIP/BioGRID) [PMID 17500065, 19047629, 24981860]; DYNLL2 (BioGRID) [PMID 33961781]; E2F1 (BioGRID/HPRD) [PMID 14638867]; EP300 (BioGRID/HPRD) [PMID 10823961, 12189208]; ERG (IntAct/BioGRID) [PMID 35140242]; ESR1 (IntAct/BioGRID/HPRD) [PMID 10567404, 10681503, 10866662, 11773444, 16794079, 26487511]; ESR2 (BIND/BioGRID/HPRD) [PMID 11158331, 11773444, 15604093].
NCOA6 interacts with EWSR1 (BioGRID) [PMID 24999758]; FBXW7 (BioGRID) [PMID 32350066]; FEV (IntAct/BioGRID) [PMID 35140242]; FHOD1 (BIND/BioGRID) [PMID 15604093]; FOS (BioGRID) [PMID 10847592]; FOXA1 (BioGRID) [PMID 27926873]; FUS (BioGRID) [PMID 25192599]; GATA2 (IntAct/BioGRID) [PMID 35140242]; GET1 (HPRD) [PMID 12189208]; GHR (IntAct/HPRD) [PMID 10567404, 10866662]; GOLGA2 (BioGRID) [PMID 34079125]; GRIP1 (BioGRID) [PMID 21292004]; GTF2A1 (BioGRID) [PMID 10567404]; H3C13 (BioGRID) [PMID 12482968]; H3C14 (BioGRID) [PMID 12482968]; H3C15 (BioGRID) [PMID 12482968]; H4C1 (BioGRID) [PMID 30804502]; H4C11 (BioGRID) [PMID 30804502]; H4C12 (BioGRID) [PMID 30804502]; H4C13 (BioGRID) [PMID 30804502]; H4C14 (BioGRID) [PMID 30804502]; H4C15 (BioGRID) [PMID 30804502]; H4C16 (BioGRID) [PMID 30804502]; H4C2 (BioGRID) [PMID 30804502]; H4C3 (BioGRID) [PMID 30804502].
NCOA6 interacts with H4C4 (BioGRID) [PMID 30804502]; H4C5 (BioGRID) [PMID 30804502]; H4C6 (BioGRID) [PMID 30804502]; H4C8 (BioGRID) [PMID 30804502]; H4C9 (BioGRID) [PMID 30804502]; HCFC1 (IntAct/BioGRID) [PMID 23870121, 24981860]; HCFC2 (BioGRID) [PMID 24981860]; HEXIM1 (HPRD) [PMID 17500065]; HNF4A (BIND/IntAct/BioGRID/HPRD) [PMID 15604093, 18552123, 21292004, 35140242]; HOGA1 (BioGRID) [PMID 10866662]; HSF1 (BIND/BioGRID) [PMID 14960326]; IREB2 (BioGRID) [PMID 35831314]; JUN (BioGRID) [PMID 10847592]; KDM6A (IntAct/DIP/BioGRID) [PMID 17178841, 17761849, 19047629, 19433796, 24981860, 29785026]; KLF5 (IntAct/BioGRID) [PMID 35140242]; KMT2A (BioGRID) [PMID 24981860]; KMT2B (IntAct/DIP/BioGRID/HPRD) [PMID 17021013, 17500065, 19047629, 19433796, 24981860]; KMT2C (IntAct/DIP/BioGRID/HPRD) [PMID 12482968, 17021013, 17500065, 19047629, 19433796, 23870121 and 1 more]; KMT2D (IntAct/BioGRID/HPRD) [PMID 12482968, 17178841, 24981860, 32350066]; LAMTOR5 (BioGRID) [PMID 14578865]; MAFA (BioGRID) [PMID 26180087]; MAFB (BioGRID) [PMID 26180087]; MED1 (BioGRID/HPRD) [PMID 12189208, 21292004]; MED15 (BioGRID) [PMID 22939629]; MED23 (BioGRID/HPRD) [PMID 10823961].
NCOA6 interacts with MED24 (HPRD) [PMID 12189208]; MEN1 (BioGRID) [PMID 24981860]; MKI67 (BioGRID) [PMID 35831314]; NCOA1 (IntAct/BioGRID/HPRD) [PMID 10567404, 12189208, 12482968, 21292004]; NCOA2 (BioGRID) [PMID 12482968]; NCOR2 (BioGRID/HPRD) [PMID 11158331]; NFKB1 (BioGRID) [PMID 10847592]; NPM1 (IntAct/BioGRID) [PMID 10567404, 10823961, 10866662, 11158331]; NR1H2 (BIND/BioGRID/HPRD) [PMID 11158331, 12724417, 15604093]; NR1H3 (BIND/BioGRID/HPRD) [PMID 12724417, 15604093]; NR1H4 (BioGRID) [PMID 21330447]; NR1I2 (BioGRID) [PMID 21292004]; NR3C1 (BioGRID/HPRD) [PMID 10567404, 10866662, 28611094, 31182584, 36613751]; NUMA1 (BioGRID/HPRD) [PMID 12519782]; NUP35 (BioGRID) [PMID 32344865]; NUP43 (BioGRID) [PMID 26912792]; P2RX3 (BIND) [PMID 15604093]; PAGR1 (IntAct/BioGRID/HPRD) [PMID 17500065, 23508102, 24981860]; PARP1 (BioGRID/HPRD) [PMID 12519782, 35831314]; PAX6 (IntAct/BioGRID) [PMID 35140242]; PAX9 (IntAct/BioGRID) [PMID 35140242]; PAXIP1 (IntAct/DIP/BioGRID/HPRD) [PMID 17178841, 17500065, 17925232, 19047629, 19433796, 24981860]; PDE6D (BioGRID) [PMID 35831314]; PML (BioGRID) [PMID 10567404, 10823961, 10866662, 11158331]; PPARA (HPRD) [PMID 12189208].
NCOA6 interacts with PPARG (BIND/IntAct/DIP/BioGRID/HPRD) [PMID 10788465, 11877444, 15604093, 19047629, 19596656, 24368734]; PPARGC1A (BioGRID/HPRD) [PMID 12189208, 18552123]; PPIE (BioGRID) [PMID 27684187]; PRKDC (BioGRID/HPRD) [PMID 10823961, 12519782]; PRMT2 (BIND/IntAct/HPRD) [PMID 12039952]; RANBP9 (BIND/BioGRID) [PMID 15604093]; RANGAP1 (BioGRID) [PMID 22939629]; RARA (BioGRID/HPRD) [PMID 10567404, 10823961, 10866662, 11158331]; RB1 (BIND/IntAct/BioGRID/HPRD) [PMID 14645241]; RBBP5 (IntAct/DIP/BioGRID/HPRD) [PMID 12482968, 17178841, 17500065, 17925232, 19047629, 19433796 and 4 more]; RBM14 (BioGRID/HPRD) [PMID 11443112]; RBM39 (HPRD) [PMID 11704680]; RELA (BioGRID) [PMID 10847592]; RORB (BIND/BioGRID/HPRD) [PMID 15604093]; RORC (BIND/BioGRID/HPRD) [PMID 15604093]; RXRA (IntAct/BioGRID/HPRD) [PMID 10567404, 10681503, 10866662, 11158331, 11773444, 14578865]; RXRG (HPRD) [PMID 11158331]; SERPINB13 (BioGRID) [PMID 35831314]; SETD1A (BioGRID) [PMID 35831314]; SETD1B (BioGRID) [PMID 24981860]; SF1 (BioGRID) [PMID 35831314]; SFN (IntAct/BioGRID) [PMID 36931259]; SMAD1 (BioGRID) [PMID 27703004]; SMAD2 (BIND/IntAct/BioGRID/HPRD) [PMID 15231748]; SMAD3 (BIND/IntAct/BioGRID/HPRD) [PMID 15231748].
NCOA6 interacts with SMG7 (BioGRID) [PMID 29395067]; SOX17 (IntAct/BioGRID) [PMID 35140242]; SOX2 (IntAct/BioGRID) [PMID 28794006, 35140242]; SOX9 (IntAct/BioGRID) [PMID 35140242]; SP7 (IntAct/BioGRID) [PMID 35140242]; SRC (BioGRID) [PMID 10847592, 11158331]; SRF (BioGRID) [PMID 10847592]; TBP (BioGRID) [PMID 10567404]; TBXT (IntAct/BioGRID) [PMID 35140242]; TERF2IP (BioGRID) [PMID 34079125]; TGS1 (BioGRID/HPRD) [PMID 11517327, 11912212, 12189208, 12754253]; THRA (IntAct/BioGRID/HPRD) [PMID 10567404, 10681503, 10847592, 10866662]; THRB (IntAct/BioGRID/HPRD) [PMID 10567404, 10823961, 10866662, 11158331, 11773444]; TIPARP (BioGRID) [PMID 35439318]; TLK2 (IntAct) [PMID 33323470]; TLX3 (IntAct/BioGRID) [PMID 35140242]; TNRC6A (BioGRID) [PMID 28813667]; TOP1 (HPRD) [PMID 12519782]; TOP3B (BioGRID) [PMID 35748872]; TP53 (IntAct/DIP/BioGRID) [PMID 19433796, 32807901]; TP53BP1 (IntAct/DIP) [PMID 19433796]; TRA (BioGRID) [PMID 10866662]; TUBA1A (BioGRID) [PMID 12482968]; TUBA4A (HPRD) [PMID 12482968]; TUBB (HPRD) [PMID 12482968].
NCOA6 interacts with TXNRD2 (BioGRID) [PMID 11158331]; UBC (BioGRID) [PMID 23314748]; UTY (IntAct/DIP/BioGRID) [PMID 19047629, 19433796]; VDR (IntAct/BioGRID/HPRD) [PMID 10866662]; VIRMA (BioGRID) [PMID 29507755]; VPS45 (HPRD) [PMID 17500065]; WDR5 (IntAct/DIP/BioGRID) [PMID 17021013, 17178841, 17500065, 17925232, 19047629, 19433796 and 7 more]; WDR82 (BioGRID) [PMID 35831314]; XIAP (BioGRID) [PMID 36243803]; XRCC5 (BioGRID/HPRD) [PMID 10823961, 12519782, 35831314]; XRCC6 (BioGRID/HPRD) [PMID 10823961, 12519782, 30585729, 35831314]; YWHAG (IntAct/BioGRID) [PMID 36931259]; YWHAH (IntAct/BioGRID) [PMID 36931259]; YWHAQ (IntAct/BioGRID) [PMID 36931259]; ZNF335 (BioGRID/HPRD) [PMID 12215545].
NCOA6 is affected by zinc(2+) (IntAct) [PMID 14681455, 17500065, 22266653, 23508102, 25998713, 26886794 and 1 more].
NCOA6 is in a complex with AGO2 (CORUM) [PMID 15973356]; ASH2L (IntAct/CORUM) [PMID 12482968, 14681455, 17500065, 17761849, 22266653, 23508102 and 3 more]; DICER1 (CORUM) [PMID 15973356]; DPY30 (IntAct/CORUM) [PMID 14681455, 17500065, 22266653, 23508102, 25998713, 26886794 and 1 more]; KDM6A (IntAct/CORUM) [PMID 14681455, 17500065, 17761849, 22266653, 23508102, 25998713 and 2 more]; KMT2B (CORUM) [PMID 17500065]; KMT2C (IntAct/CORUM) [PMID 12482968, 14681455, 17500065, 17761849, 22266653, 23508102 and 3 more]; KMT2D (IntAct/CORUM) [PMID 12482968, 14681455, 17500065, 17761849, 22266653, 23508102 and 3 more]; N4BP2 (CORUM) [PMID 17761849]; PAGR1 (IntAct/CORUM) [PMID 14681455, 17500065, 22266653, 23508102, 25998713, 26886794 and 1 more]; PARP1 (CORUM) [PMID 12519782]; PAXIP1 (IntAct/CORUM) [PMID 14681455, 17500065, 17761849, 22266653, 23508102, 25998713 and 2 more]; PPP6R3 (CORUM) [PMID 17761849]; PRKDC (CORUM) [PMID 12519782]; PROSER1 (CORUM) [PMID 17761849]; RBBP5 (IntAct/CORUM) [PMID 12482968, 14681455, 17500065, 17761849, 22266653, 23508102 and 3 more]; TUBA4A (CORUM) [PMID 12482968]; TUBB (CORUM) [PMID 12482968]; WDR5 (IntAct/CORUM) [PMID 14681455, 17500065, 17761849, 22266653, 23508102, 25998713 and 2 more]; XRCC5 (CORUM) [PMID 12519782]; XRCC6 (CORUM) [PMID 12519782]; ZNF281 (CORUM) [PMID 17761849].